Organism: Homo sapiens
Source: ChEA3 tissue library, skin
Content: genes co-expressed with the factor in samples of this tissue

Co-expressed genes (300):
RMND5A, HIPK1, FEM1B, FAM135A, P2RY1, CLCN3, SIAH1, MBTD1, PPP4R3A, NEBL, NAB1, AFF1, MAP3K1, PPM1B, KIF21A, AADACL2, ETV3, AXIN2, SLC19A2, LRRC8B, ZNRF2, PCMTD1, BCL11B, CPEB2, TPRG1,
PLEKHF2, KMT2E, LRRC1, RAB6A, ANKRD46, RAB14, CLINT1, GCH1, YPEL2, NAP1L2, GAN, IPMK, TET3, H3-3A, AFTPH, YTHDC1, STK24, ZNF711, REST, CD1A, KDM2B, MPP7, GPBP1L1, LSM14A, HAL,
ID4, XK, PDCD4, CLEC2A, CLPX, TMEM106B, BRWD3, GRIP1, PPM1L, MKRN1, CLDN8, OTUD1, P2RY14, PPP1R2, SPOPL, ARL5A, TSPAN13, FBXW7, ZBTB43, GATM, NPY1R, PANK1, ARAP2, CD1E, ZNF273,
CTDSPL2, CD9, MYLIP, NUDT4, PLEKHA1, OSBPL8, PCF11, ARHGEF35, MAF, SMIM13, BTC, POLR2M, MIER3, HOOK1, RP11-569G9.7, GALNT1, PREPL, SLC22A3, EGLN1, SH3BP2, YTHDF1, CPEB3, AC025335.1, MAL2, EPS15,
OTUD7A, IL33, BCL11A, ZBTB33, NIPAL1, MAP4K5, CDC37L1, ADSS2, HEY2, GLCCI1, TRIT1, ENDOU, RNF149, RORA, NMNAT3, GJA1, RETREG1, CNOT6, ATAD2B, YTHDC2, TMEM168, DLG2, ARHGAP12, TMEM65, ZBTB18,
GIPC2, PRRC1, RAB10, LRIG2, RALA, VPS36, GRHL2, C11orf71, TANC1, TNFRSF19, MPZL3, FOXO1, ZFAND6, TRIM33, TJP1, CCDC152, CA13, REEP1, TMPRSS11GP, FDX1, KLRF2, PGAP1, CH507-9B2.9, RP11-35D5.4, UBE4B,
PANK3, TIAM1, ITPRID2, FAM76B, JMY, ZC2HC1A, KLF5, GLB1L3, SUCO, BPIFC, PHYHIPL, MYO6, MSL2, LDLRAD3, PAQR3, NFIB, MAP3K2, HOOK3, SPRY1, PPP1R14C, SHTN1, NPTN, DOCK9, RAB3D, AP1AR,
MMD, FGFR2, RERGL, LRATD1, RTN1, ZRANB2, HECA, ELOVL7, AUTS2, NHLRC2, TRA2A, SLC28A3, KIF13A, ZC3H11A, SLC15A1, YTHDF2, SLC22A5, GLTP, CNTNAP3B, CTNNBIP1, RAB11A, ARFGEF1, CLCN4, OARD1, HIPK3,
HYCC2, CMPK1, SRRM1, CLDND1, AK4, TIFA, ABLIM1, HOMER2, RAB11FIP1, NCOA2, SRSF2, RAP2A, MREG, TFAP2C, ITM2A, FBXO45, PHF10, EMB, ZBTB6, SLC30A9, EPPK1, MAFB, SLC49A4, MBOAT2, MAT2B,
ANGPTL5, C2orf69, KRT77, GCA, SH3D19, SMARCAD1, RP11-504P24.3, ROBO1, MYB, MARCHF1, MFSD6, TULP4, CCL15-CCL14, SLC44A1, TRAPPC6B, SERPINB13, CDC42SE2, UVSSA, ITM2B, TNFRSF13C, UNC5CL, CHPT1, LY75, FAM13C, KL,
PCDHB4, RAB1A, TRPC1, FOXQ1, PRKAA1, ELMOD1, MRFAP1L1, CD2AP, C5orf46, ALG13, TAF1, LEPR, PERP, DDI2, IKZF5, BMP7, ATP7A, NHLH2, SLC9C1, L3MBTL4, PRIMPOL, BICRAL, ABHD17B, PARG, MOB1B,
ATF7IP, SS18L1, ZNF431, ATP1B1, GNAI1, NDFIP2, CLEC5A, RPL22, ARL6IP6, CILK1, DLG5, CYP4X1, LMBRD2, ACBD3, RNF144B, USP6, ANKRD62P1, MED13, GTF2A1, N4BP2L1, NPNT, ARGLU1, FAM153A, CSTA, SULT1E1

Transcription factor: ZBTB34 (zinc finger and BTB domain containing 34)
